# SPAG1

Organism: Homo sapiens
Source: miEAA, NPInter mature

microRNAs (2):
hsa-miR-132-3p, hsa-miR-212-5p
